Organism: Homo sapiens
Source: Harmonizome dataset NURSA Protein Complexes
Set type: protein complex
Association: protein-protein complex associations by identification of protein in complex recovered using IP-MS
Measurement: protein complex by immuno-precipitation followed by mass spectrometry

Genes (136):
- ABCA13 (ATP binding cassette subfamily A member 13)
- ACADVL (acyl-CoA dehydrogenase very long chain)
- ACTC1 (actin alpha cardiac muscle 1)
- ACTL6A (actin like 6A)
- ALYREF (Aly/REF export factor)
- ANKRD62 (ankyrin repeat domain 62)
- ANXA2 (annexin A2)
- ARHGAP11A (Rho GTPase activating protein 11A)
- B3GLCT (beta 3-glucosyltransferase)
- BICD2 (BICD cargo adaptor 2)
- C4B (complement C4B (Chido/Rodgers blood group))
- CCAR1 (cell division cycle and apoptosis regulator 1)
- CHCHD3 (coiled-coil-helix-coiled-coil-helix domain containing 3)
- CHPF2 (chondroitin polymerizing factor 2)
- CLTC (clathrin heavy chain)
- CNOT1 (CCR4-NOT transcription complex subunit 1)
- COPZ1 (coat protein complex I subunit zeta 1)
- CPAP (centrosome assembly and centriole elongation protein)
- CUL1 (cullin 1)
- DCD (dermcidin)
- DDX17 (DEAD-box helicase 17)
- DDX21 (DExD-box helicase 21)
- DDX23 (DEAD-box helicase 23)
- DDX5 (DEAD-box helicase 5)
- DDX52 (DExD-box helicase 52)
- DIDO1 (death inducer-obliterator 1)
- DKC1 (dyskerin pseudouridine synthase 1)
- DLAT (dihydrolipoamide S-acetyltransferase)
- DSP (desmoplakin)
- EEF1A2 (eukaryotic translation elongation factor 1 alpha 2)
- EFTUD2 (elongation factor Tu GTP binding domain containing 2)
- EIF2S1 (eukaryotic translation initiation factor 2 subunit alpha)
- EIF4A2 (eukaryotic translation initiation factor 4A2)
- EIF4A3 (eukaryotic translation initiation factor 4A3)
- EIF4ENIF1 (eukaryotic translation initiation factor 4E nuclear import factor 1)
- EXOSC6 (exosome component 6)
- FBXO11 (F-box protein 11)
- FGD6 (FYVE, RhoGEF and PH domain containing 6)
- FNBP4 (formin binding protein 4)
- GAR1 (GAR1 ribonucleoprotein)
- GTF2I (general transcription factor IIi)
- GTF3C5 (general transcription factor IIIC subunit 5)
- HDAC1 (histone deacetylase 1)
- HDLBP (high density lipoprotein binding protein)
- HELLS (helicase, lymphoid specific)
- HIP1R (huntingtin interacting protein 1 related)
- HNRNPC (heterogeneous nuclear ribonucleoprotein C)
- HNRNPK (heterogeneous nuclear ribonucleoprotein K)
- HNRNPU (heterogeneous nuclear ribonucleoprotein U)
- HSP90AA1 (heat shock protein 90 alpha family class A member 1)
- HSP90AB1 (heat shock protein 90 alpha family class B member 1)
- HSP90B1 (heat shock protein 90 beta family member 1)
- HSPA1B (heat shock protein family A (Hsp70) member 1B)
- HSPA1L (heat shock protein family A (Hsp70) member 1 like)
- HSPA5 (heat shock protein family A (Hsp70) member 5)
- HSPA6 (heat shock protein family A (Hsp70) member 6)
- HSPA8 (heat shock protein family A (Hsp70) member 8)
- ILF2 (interleukin enhancer binding factor 2)
- KDM1A (lysine demethylase 1A)
- KIF23 (kinesin family member 23)
- LMNA (lamin A/C)
- LOC100129027
- MAD1L1 (mitotic arrest deficient 1 like 1)
- MAGED2 (MAGE family member D2)
- MATR3 (matrin 3)
- MKI67 (marker of proliferation Ki-67)
- MRPL49 (mitochondrial ribosomal protein L49)
- MTA2 (metastasis associated 1 family member 2)
- MTMR4 (myotubularin related protein 4)
- MYH15 (myosin heavy chain 15)
- MYH3 (myosin heavy chain 3)
- NAF1 (nuclear assembly factor 1 ribonucleoprotein)
- NDRG1 (N-myc downstream regulated 1)
- NHP2 (NHP2 ribonucleoprotein)
- NOLC1 (nucleolar and coiled-body phosphoprotein 1)
- NOP56 (NOP56 ribonucleoprotein)
- NOP58 (NOP58 ribonucleoprotein)
- NPM1 (nucleophosmin 1)
- NTSR2 (neurotensin receptor 2)
- NUCLEOLIN (nucleolin multifunctional protein)
- NUMA1 (nuclear mitotic apparatus protein 1)
- NUP153 (nucleoporin 153)
- PARP1 (poly(ADP-ribose) polymerase 1)
- PCBP1 (poly(rC) binding protein 1)
- PCBP2 (poly(rC) binding protein 2)
- PDCD6 (programmed cell death 6)
- PNKP (polynucleotide kinase 3'-phosphatase)
- POLDIP3 (DNA polymerase delta interacting protein 3)
- PRDX6 (peroxiredoxin 6)
- PRPF3 (pre-mRNA processing factor 3)
- PRPF4 (pre-mRNA splicing tri-snRNP complex factor PRPF4)
- PRPF6 (pre-mRNA processing factor 6)
- PRPF8 (pre-mRNA processing factor 8)
- PSME2 (proteasome activator subunit 2)
- PTBP1 (polypyrimidine tract binding protein 1)
- RABGAP1 (RAB GTPase activating protein 1)
- RACGAP1 (Rac GTPase activating protein 1)
- RBM39 (RNA binding motif protein 39)
- RFC2 (replication factor C subunit 2)
- RFC3 (replication factor C subunit 3)
- RIF1 (replication timing regulatory factor 1)
- RPL13 (ribosomal protein L13)
- RPL13A (ribosomal protein L13a)
- RPL15 (ribosomal protein L15)
- RPL17P39 (ribosomal protein L17 pseudogene 39)
- RPL18 (ribosomal protein L18)
- RPL21 (ribosomal protein L21)
- RPL7 (ribosomal protein L7)
- RPL7A (ribosomal protein L7a)
- RPL8 (ribosomal protein L8)
- RPLP0 (ribosomal protein lateral stalk subunit P0)
- RPS4Y1 (ribosomal protein S4 Y-linked 1)
- RPS8 (ribosomal protein S8)
- RRN3 (RNA polymerase I transcription factor RRN3)
- RSL1D1 (ribosomal L1 domain containing 1)
- SFPQ (splicing factor proline and glutamine rich)
- SH3GL1 (SH3 domain containing GRB2 like 1, endophilin A2)
- SKP1 (S-phase kinase associated protein 1)
- SYNE2 (spectrin repeat containing nuclear envelope protein 2)
- TANC2 (tetratricopeptide repeat, ankyrin repeat and coiled-coil containing 2)
- TARDBP (TAR DNA binding protein)
- TOP1 (DNA topoisomerase I)
- TOP2A (DNA topoisomerase II alpha)
- TOP2B (DNA topoisomerase II beta)
- TRIM33 (tripartite motif containing 33)
- TRIP13 (thyroid hormone receptor interactor 13)
- TUBA3E (tubulin alpha 3e)
- TUBB (tubulin beta class I)
- TUBB4B (tubulin beta 4B class IVb)
- U2AF1 (U2 small nuclear RNA auxiliary factor 1)
- VIM (vimentin)
- WRAP53 (WD repeat containing antisense to TP53)
- YBX1 (Y-box binding protein 1)
- ZC3H7A (zinc finger CCCH-type containing 7A)
- ZEB2 (zinc finger E-box binding homeobox 2)
- ZFTRAF1 (zinc finger TRAF-type and ring finger containing 1)

Set: BL1475 (PNKP)
